Organism: Homo sapiens
Source: ChEA3 tissue library, prostate
Content: genes co-expressed with the factor in samples of this tissue

Co-expressed genes (300):
ZFP36, EGR1, NR4A2, NR4A1, FOS, EGR3, NR4A3, KLF2, ZNF331, ATF3, SOCS3, TRIB1, SLC2A3, NFKBIZ, BTG2, PCSK7, PLEKHG2, PDLIM3, HIC1, IRF1, JUNB, RASGEF1B, FOSL2, IQCN, RP11-631M6.3,
AC009060.1, MIDEAS, CSRNP1, VMP1, PER2, EGR2, AP000347.2, NPIPB4, AOPEP, SMG6, SYNE1, CRISPLD2, GTF2IRD2, GADD45B, AC010240.2, ENOSF1, JUN, RPL29P14, CFLAR, TTLL3, GPRASP1, PHYKPL, KLF6, HADHAP1, ARID1B,
ADAMTS4, ATXN1, REV3L, CARINH, MAPK10, ACOT11, COL4A3, ECHDC2, SYTL4, ANKRD36, PPP1R12B, TCF7, ATXN3, SLC25A27, MYO1F, DUSP1, SMG1P7, NDEL1, SPATA31G1, ZNF875, TRIM56, POLR2J3, EMP1, RP11-437B10.1, ETF1P2,
WTIP, GTF2IRD2B, MEIS1, STAG3, ZNF814, ZNF440, STARD9, SYNPO2, HELB, C2CD3, WDR27, TSHZ2, AHI1, SHROOM4, DMD, UNC80, TRIM38, MMP19, NHSL2, NFATC1, PIEZO2, SETBP1, FBXO32, CACNA1C, AC073333.1,
AC010970.2, BAZ2B, DIP2C-AS1, TSSC2, ALPK1, PAPPA, YBX3, ZNF274, ZNF841, DLC1, TNS1, RP11-452D2.2, BHLHE40, ZNF532, CCDC125, TSC22D2, RGPD5, SLC27A1, COL4A4, ZNF277, ZMAT1, RBPMS, PBX1, METTL21A, SECISBP2,
TPCN2, ADAMTSL4, MPDZ, AKNA, MAML2, TRANK1, AL136097.1, RP11-188C12.2, MAGI2, SORBS2, UBAP1L, APOL4, CA5B, PLEKHM1P1, PHLDB1, CHD2, ZNF562, ARID5A, LRCH3, RBM47, ACACB, CATSPER2, CD93, RP11-216M21.1, REL,
TNRC6B, CNKSR3, RP11-124L9.2, GSDMB, PHF21B, AF111168.1, TCF4, JUND, PIGL, CSRP1, SORBS1, ZNF333, ABCA8, LRRTM2, CGNL1, UNC5C, SPDYE16, ESR1, NKTR, MCL1, RORA, FRMD4A, CSPG4P12, ITGA5, ZNF445,
BNC2, MLYCD, ZBTB20, TVP23C, FILIP1L, SPDYA, RRBP1, OGG1, BOC, RP11-9J18.1, RILPL2, RUFY3, ANKRD44, SHPRH, SAMD4B, TACC2, COL27A1, PLA2R1, TACC1, AKR1B15, RREB1, WFDC1, AC017081.1, AC017081.3, ATXN7,
RP11-10O17.1, RP11-274B21.1, RP11-347C12.1, CRY2, RGPD8, CIITA, LDLRAD4, CHST12, MDM4, KLF4, SLC22A20P, CEP68, LARGE1, AASS, TPM1, KLRD1, PLEKHA5, PARD3B, RGPD6, FAM120B, ABI2, HYPK, PNISR, EZH1, CYB5R4,
ZNF83, GLB1L3, KCNMB1, PREX2, SMAD2, ICA1L, FGF13, ANKLE1, CARD8, ZNF483, ADCY2, ZEB2, GK5, SPACA6, SLC22A5, ATP5PDP4, CYP2D6, AL023806.1, AC008810.1, AL135745.1, ZNF587B, ACAP1, SYT2, ACSF3, ZSWIM4,
HOOK3, ASPG, RP11-455G16.1, RHOB, ZNF354B, EHBP1L1, ARMCX4, NFASC, GTPBP1, KLF8, SCUBE3, PLAGL1, ERVW-1, NPIPB5, ABCA5, CC2D2A, MYORG, FAM133B, MYO15B, GARRE1, CDRT4, MRNIP, RIC3, DPY19L2P2, C4BPB,
RRP7BP, LINC02898, RP11-848G14.5, MBD5, MECP2, KDM5D, PALLD, SOCS2, KANK1, LENG8, ARL17B, GOLGA2P5, VPS53, ITGA1, SLC27A5, DNHD1, KYNU, KLF9, KANSL1, IRGQ, CUX2, AMN1, SNED1, NIBAN3, L3MBTL1

Transcription factor: FOSB (FosB proto-oncogene, AP-1 transcription factor subunit)
